Azimuth 2023
Organism: Homo sapiens
Source: Enrichr
Each entry lists marker genes of a cell type.

Kidney-L1-Descending Thin Limb: LINC01320, OXR1, PKHD1, PAX8, BICC1, FOXP2
Kidney-L2-Descending Thin Limb Type 1: LINC01320, PKHD1, ALDH1A2, MYO9A, BICC1, FOXP2, UGT2B7
Kidney-L3-Descending Thin Limb Type 1: LINC01320, PKHD1, ALDH1A2, MYO9A, BICC1, FOXP2, UGT2B7
Motor Cortex-cluster-FEZF2+ FFAR4+ Layer 6 Glutamatergic Neuron: CCN2, FFAR4, OLFML2B, FER1L6-AS2, FEZF2
Motor Cortex-cluster-FEZF2+ FILIP1L+ Layer 5-6 Glutamatergic Neuron: SEMA5A, SEMA3E, XIST, EGFEM1P, ALDOA, FEZF2, FILIP1L
Motor Cortex-cluster-FEZF2+ PDYN+ Layer 6 Glutamatergic Neuron: SYT6, ADGRF2P, CABP7, SEMA3D, ERG, FEZF2, PDYN
Motor Cortex-cluster-FEZF2+ PROKR2+ Layer 6 Glutamatergic Neuron: CCN2, PROKR2, VCAN, ADD3-AS1, FEZF2
Motor Cortex-cluster-FGFR3+ AQP1+ Layer 1-6 Astrocyte: LINC00609, RASL12, GJA1, ADAMTSL3, ANGPTL4, TNC, AQP1, FGFR3
Motor Cortex-cluster-PVALB+ FRZB+ Layer 2 GABAergic Neuron: FRZB, ARHGAP42, ANOS1, MYO5B, PVALB
Motor Cortex-cluster-PVALB+ GAPDHP60+ Layer 5-6 GABAergic Neuron: BCHE, GAPDHP60, KIRREL3, WIF1, NCAM2, MYBPC1, CDH9, PVALB
Motor Cortex-cluster-PVALB+ SST ASIC4+ Layer 1 GABAergic Neuron: EFEMP1, SST, NDNF, RXRG, ASIC4, PVALB
Motor Cortex-cluster-SST+ P4HA3+ Layer 1 GABAergic Neuron: SST, P4HA3, ADAM33, NDNF, RXRG
Motor Cortex-cluster-THEMIS+ LINC01116+ Layer 5 Glutamatergic Neuron: SEMA3E, THEMIS, LINC01116, DPP4, HCRTR2
Motor Cortex-cluster-THEMIS+ RGPD6+ Layer 5 Glutamatergic Neuron: DDR2, TRPC6, SEMA5A, RGPD6, EGFEM1P, LINC01060, RNF152, THEMIS
Motor Cortex-cluster-VIP+ LINC01013+ Layer 1-5 GABAergic Neuron: INPP4B, NR2F2-AS1, LINC01013, PRELID2, DAB1, NR2F2, VIP, PCDH18
Motor Cortex-cluster-VIP+ PHLDB3+ Layer 1-5 GABAergic Neuron: CHRNA2, SLC22A3, ASIC4, PHLDB3, VIP
Motor Cortex-cluster-VIP+ PTGER3+ Layer 1-2 GABAergic Neuron: EDNRA, PROX1-AS1, PTGER3, NR2F2, VIP
Motor Cortex-cluster-VIP+ SLC6A16+ Layer 2 GABAergic Neuron: NR2F2-AS1, CALB2, SLC6A16, NR2F2, VIP, CDH8
Motor Cortex-cluster-VIP+ SOX11+ Layer 2-5 GABAergic Neuron: PTGFR, CALB2, SOX11, VIP, PCDH18
Motor Cortex-cluster-VIP+ UG0898H09+ Layer 3-6 GABAergic Neuron: CHRNA2, PTGFR, NKAIN3, LINC01411, VIP
Motor Cortex-cluster-VIP+ ZIM2-AS1+ Layer 3-6 GABAergic Neuron: PTGFR, ROR2, VGLL3, VIP, ZIM2-AS1
Mouse Motor Cortex-cross-species cluster-Sst+ GABAergic Neuron 2: RELN, SST, GABRB1, RAB3B, CNTN6, NEBL, PCDH7, KCTD8
Mouse Motor Cortex-cross-species cluster-Sst+ GABAergic Neuron 3: GRIN3A, SH3RF3, SST, ADGRB3, ETL4, PCDH9, GPC6, XKR4
PBMC-L3-CD8+ Effector Memory T 1: IL32, CD8B, DUSP2, CD8A, CCL5, NKG7, CST7
PBMC-L3-Memory B Cell, Kappa Light Chain: LINC01781, CD79A, TNFRSF13C, LINC00926, IGKC, SSPN, MS4A1, RALGPS2
PBMC-L3-Naive B Cell, Kappa Light Chain: CD79A, IL4R, IGHG3, TCL1A, IGKC, CD37, IGHD, MS4A1
